# NONHSAG053871

Organism: Homo sapiens
Source: miEAA, NPInter mature

microRNAs (15):
hsa-miR-130a-3p, hsa-miR-143-3p, hsa-miR-151a-3p, hsa-miR-216a-3p, hsa-miR-218-1-3p, hsa-miR-23a-3p, hsa-miR-23b-3p, hsa-miR-23c, hsa-miR-323a-3p, hsa-miR-342-3p, hsa-miR-377-3p, hsa-miR-4770, hsa-miR-485-3p, hsa-miR-6088, hsa-miR-6884-5p
